microRNA set: GO0003729 mrna binding
Species: Mus musculus
Database: miEAA, miRWalk GO mature

microRNAs (30):
mmu-miR-23a-3p, mmu-miR-125b-5p, mmu-miR-136-5p, mmu-miR-541-5p, mmu-miR-324-3p, mmu-miR-425-5p, mmu-miR-758-3p, mmu-miR-223-3p, mmu-miR-362-5p, mmu-miR-23b-3p, mmu-miR-29a-3p, mmu-miR-24-3p, mmu-miR-17-5p, mmu-mir-132, mmu-let-7b-5p, mmu-miR-181a-5p, mmu-miR-19b-3p, mmu-let-7a-5p, mmu-miR-340-5p, mmu-miR-149-5p, mmu-let-7c-5p, mmu-miR-124-3p, mmu-miR-297a-5p, mmu-miR-26a-5p, mmu-miR-30e-5p,
mmu-miR-133b-3p, mmu-miR-216a-5p, mmu-miR-7b-5p, mmu-miR-132-3p, mmu-miR-9-5p
